microRNA set: Tacr1
Species: Mus musculus
Database: miEAA, miRTarBase mature

microRNAs (9):
mmu-miR-466l-5p, mmu-miR-466p-5p, mmu-miR-466e-5p, mmu-miR-466a-5p, mmu-miR-3062-5p, mmu-miR-466d-5p, mmu-miR-1187, mmu-miR-466k, mmu-miR-466i-5p
